# hair follicle neoplasm

Organism: Homo sapiens
Source: DISEASES (Jensen lab), knowledge channel; confidence from 1 to 5

An uncontrolled autonomous cell-proliferation originating in a hair follicle. (HPO)

Genes annotated directly (1):
- CTNNB1 (catenin beta 1): confidence 5, MedlinePlus

Identifier: DOID:5375
Synonyms: hair matrix neoplasm; hair matrix tumour
Parent terms: is a skin benign neoplasm
Child terms with annotated genes: pilomatrixoma (1)
